# Inh L6 SST TH, allen brain

Organism: Homo sapiens
Source: Human Reference Atlas ASCT+B tables
Organ: allen brain
References: Bakken, Trygve E et al. 2021. “Comparative Cellular Analysis of Motor Cortex in Human, Marmoset and Mouse.” Nature 598 (7879): 111–19. https://doi.org/10.1038/s41586-021-03465-8.; https://doi.org/10.1038/s41586-021-03465-8

Gene markers (2):
- LOC100128108
- TH (tyrosine hydroxylase)

Located in: Primary motor cortex
